Gene set: MCF-10A cell
Species: Homo sapiens
Database: Enrichr library Tissue Protein Expression from ProteomicsDB
Set type: proteins with high abundance in a cell line or tissue by mass spectrometry
Resource: https://www.proteomicsdb.org/

Genes (301):
ABCG1, ACMSD, ACP4, ACTL9, ACTRT1, ADGRG2, ADRA1D, ADTRP, AFAP1L1, AHRR, ALAS2, ALS2CL, AMBRA1, AMIGO3, AMMECR1, ANGPTL4, ANKDD1A, ANKRA2, APEX2, AREG, ARF3, ASB1, ASNSD1, ATG4C, ATXN3L,
ATXN7L3, B3GALT5, B3GNT3, BPIFB4, C11ORF48, C9orf43, CATR1, CCDC15, CCDC157, CCDC28A, CCDC85B, CCNJ, CDC25C, CDIN1, CDK8, CDKL3, CENPO, CENPT, CEP78, CFAP251, CFAP74, CHST3, CITED2, CLIP3, CNGB1,
CNIH3, CNNM2, CPEB4, CPLANE1, CRY1, CYP11B1, CYP11B2, DCST2, DDIT4, DDX4, DEDD2, DEF8, DENND1B, DNAAF19, DRC11L, DTWD2, DUSP11, DUSP14, DVL1, DZANK1, E2F2, EFS, ENTREP1, EPHX4, ETFBKMT,
FABP9, FAM156A, FAM161B, FAM168B, FASTK, FBRS, FBXL14, FBXO38, FBXW10B, FBXW4, FCRL4, FEZ2, FIGLA, FLRT3, FNDC7, FOSL1, FRMPD3, FSIP1, FUZ, FZR1, GABRP, GDNF, GNA15, GPBP1, GPRC6A,
GRHL2, GRIK2, GTF3A, GTSE1, GUCY2D, HBEGF, HLA-DOA, HOXA5, HOXD12, HROB, HS3ST5, IFFO2, IL18RAP, IL1A, IL1B, INO80C, INS, INSRR, IP6K2, IQCF3, IRGM, IRX2, ITK, ITPRIPL2, IZUMO3,
JAKMIP3, JARID2, KANSL2, KAT2A, KCNJ15, KCNK12, KIF4B, KLF10, KLF5, KLHL10, KRT40, LARGE1, LHCGR, LIAS, LINS1, LMBR1, LRRC42, LRRC70, LUZP4, LY6K, LYL1, MARCHF6, MATCAP1, MBTPS1, MICB,
MKNK1, MLLT10, MMP19, MOSPD3, MPHOSPH9, MUC17, MYH13, MYLK2, NDST2, NECAB1, NET1, NPHS1, NR1H2, NRG1, NRG2, NSMCE4A, OLFML2A, OR10X1, OVCH1, PABPC3, PARD6G, PCDHGA5, PCSK6, PDE7A, PDE8A,
PELI2, PER1, PEX7, PHF19, PHF20, PIGX, PIGZ, PILRB, POLM, POLQ, POMT2, POPDC1, POU1F1, PPARD, PPFIA4, PPP1R16B, PRAMEF4, PROSER1, PROX2, PRSS38, PSG9, PTH1R, PTPRR, PUSL1, PWWP3B,
PYDC1, R3HCC1, RAB36, RAD54B, RAG1, RASGEF1A, RBAK, RBBP8, RBM43, RCBTB1, RETREG1, RGL3, RHOU, RNASE7, RNF146, RNF4, RNF6, RNPEPL1, RPUSD4, RXRA, RXYLT1, SBK1, SCNM1, SCUBE2, SDCBP2,
SENP5, SERHL, SETDB2, SIGLEC8, SLC10A2, SLC22A17, SLC22A5, SLC25A26, SLC25A36, SLC35E3, SLC35G2, SLC39A12, SLC4A5, SLCO3A1, SNAPC3, SNPH, SNRK, SOCS2, SP140L, SPATA9, SPTSSB, ST13, STAP1, STRADA, SYDE1,
SYT14, TAAR9, TAF1B, TAS2R60, TBC1D14, TDRD10, TEX26, TFAP2A, TFCP2L1, TIFAB, TIPE1, TLNRD1, TMED7, TRBC1, TRIM66, TRPC4, TRPC4AP, TRPC7, TSHZ1, TSKS, TUBD1, TUBGCP5, UBTD2, VPREB1, VWA5B1,
WDR93, WEE2, WNT7B, XRCC3, YPEL1, YY1AP1, ZBTB1, ZBTB2, ZC3H12B, ZC3H3, ZCCHC12, ZDHHC16, ZDHHC8, ZNF213, ZNF286B, ZNF319, ZNF334, ZNF341, ZNF404, ZNF410, ZNF618, ZNF771, ZNF840P, ZNF852, ZNF875,
ZNG1A
